GO term: dimeric IgA immunoglobulin complex
Species: Mus musculus
Database: Gene Ontology annotations
Description: A protein complex composed of two monomeric IgA immunoglobulin complexes linked through both direct disulfide bonds and through a disulfide binded monomer of J chain acting as a bridge. Each IgA monomer consists of two identical immunoglobulin heavy chains of an IgA isotype and two identical immunoglobulin light chains, held together by disulfide bonds. Dimeric IgA is sometimes complexed additionally with secretory component, and present in the extracellular space, in mucosal areas or other tissues, or circulating in the blood or lymph.
Identifier: GO:0071750
Synonyms: dimeric IgA antibody
Parent terms: is a polymeric IgA immunoglobulin complex
Child terms with annotated genes: secretory dimeric IgA immunoglobulin complex (2)
Aspect: cellular component
Evidence codes: IEA electronic annotation; IMP mutant phenotype; ISO sequence orthology

Genes annotated directly (1):
- Jchain (immunoglobulin joining chain): part of, IMP PMID:17237408; IEA; ISO

Further genes annotated to more specific terms (1):
Igha
